Organism: Homo sapiens
Source: TFLink, small-scale evidence

Targets (1):
- E2F1 (E2F transcription factor 1): inferred by curator [TRRUST]; PMID 21878508, 29087512

Transcription factor: POLR1A (RNA polymerase I subunit A)
